SUSD1
Homo sapiens, Enrichr library BioPlex 2017

Set type: proteins that physically interact with the named protein or belong to its complex
Resource: http://bioplex.hms.harvard.edu/

Genes (10):
B3GNT1, CLEC2D, DEFA1, INSL5, LMAN2L, MPPE1, PTPRK, RNASE13, SCGB1D1, ST8SIA4
